# RNA polymerase II, core complex

Organism: Arabidopsis thaliana
Source: Gene Ontology annotations
Aspect: cellular component
Evidence codes: IBA biological aspect of ancestor; IDA direct assay; IEA electronic annotation; IPI physical interaction

RNA polymerase II, one of three nuclear DNA-directed RNA polymerases found in all eukaryotes, is a multisubunit complex; typically it produces mRNAs, snoRNAs, and some of the snRNAs. Two large subunits comprise the most conserved portion including the catalytic site and share similarity with other eukaryotic and bacterial multisubunit RNA polymerases. The largest subunit of RNA polymerase II contains an essential carboxyl-terminal domain (CTD) composed of a variable number of heptapeptide repeats (YSPTSPS). The remainder of the complex is composed of smaller subunits (generally ten or more), some of which are also found in RNA polymerases I and III. Although the core is competent to mediate ribonucleic acid synthesis, it requires additional factors to select the appropriate template.

Genes annotated directly (16):
- AT1G61700 (RNA polymerases N / 8 kDa subunit): part of, IBA; IEA
- NRPB1 (RNA polymerase II large subunit): part of, IDA PMID:19110459; IBA
- NRPB10 (RNA polymerases N / 8 kDa subunit): part of, IDA PMID:19110459; IBA; IEA
- NRPB11 (DNA-directed RNA polymerase, RBP11-like protein): part of, IDA PMID:19110459; IPI with NRPE3B, NRPB3 PMID:8617787; IEA; IBA
- NRPB12 (DNA directed RNA polymerase, 7 kDa subunit): part of, IDA PMID:19110459; IBA
- NRPB2 (DNA-directed RNA polymerase family protein): part of, IDA PMID:19110459; IBA
- NRPB3 (DNA-directed RNA polymerase family protein): part of, IDA PMID:19110459; IBA
- NRPB4 (RNA polymerase II, Rpb4, core protein): part of, IDA PMID:19110459; IDA PMID:9488692; IBA
- NRPB5 (Eukaryotic rpb5 RNA polymerase subunit family protein): part of, IDA PMID:19110459; IBA; IEA
- NRPB6A (RNA polymerase Rpb6): part of, IDA PMID:19110459; IEA; IBA
- NRPB6B (RNA polymerase Rpb6): part of, IDA PMID:19110459; IEA; IBA
- NRPB7 (DNA-directed RNA polymerase II): part of, IDA PMID:19110459; IBA
- NRPB8A (RNA polymerase Rpb8): part of, IDA PMID:19110459; IBA; IEA
- NRPB8B (RNA polymerase Rpb8): part of, IDA PMID:19110459; IBA; IEA
- NRPB9A (RNA polymerases M/15 Kd subunit): part of, IDA PMID:19110459; IBA; IEA
- NRPB9B (RNA polymerases M/15 Kd subunit): part of, IDA PMID:19110459; IBA; IEA

Genes annotated directly: part of, IBA (6):
AT1G53690, AT3G16680, NRPD2A, NRPD2B, NRPE3B, RPB5C

Identifier: GO:0005665
Synonyms: DNA-directed RNA polymerase II, core complex
Parent terms: is a nuclear DNA-directed RNA polymerase complex; part of RNA polymerase II, holoenzyme
